Organism: Xenopus tropicalis
Source: Gene Ontology annotations
Aspect: biological process
Evidence codes: IEA electronic annotation

Genes annotated directly (1):
- selenof (selenoprotein F): acts upstream of or within, IEA

GO term: 'de novo' post-translational protein folding
The process of assisting in the correct noncovalent folding of newly formed polypeptides or folding intermediates of polypeptides that have exited the ribosome and/or have been stabilized and transferred by other chaperone proteins. This process could involve several cycles of ATP hydrolysis.
Identifier: GO:0051084
Synonyms: 'de novo' posttranslational protein folding
Parent terms: is a 'de novo' protein folding
